# TMEM192

Organism: Homo sapiens
Source: Enrichr library BioPlex 2017
Set type: proteins that physically interact with the named protein or belong to its complex
Resource: http://bioplex.hms.harvard.edu/

Genes (18):
- ASPH (aspartate beta-hydroxylase)
- B3GNT1
- CD83 (CD83 molecule)
- ERGIC3 (ERGIC and golgi 3)
- EVA1C (eva-1 homolog C)
- GYPA (glycophorin A (MNS blood group))
- ICAM3 (intercellular adhesion molecule 3)
- KLRG2 (killer cell lectin like receptor G2)
- LILRB3 (leukocyte immunoglobulin like receptor B3)
- MBLAC2 (metallo-beta-lactamase domain containing 2)
- MPPE1 (metallophosphoesterase 1)
- NT5E (5'-nucleotidase ecto)
- NTRK3 (neurotrophic receptor tyrosine kinase 3)
- PCDHA12 (protocadherin alpha 12)
- SDC2 (syndecan 2)
- SLC39A4 (solute carrier family 39 member 4)
- SYPL2 (synaptophysin like 2)
- TRDN (triadin)
